Organism: Homo sapiens
Source: MSigDB 2026.2.Hs, GO biological process

Members (9):
CAMSAP3, CDC42, MSN, MYO9A, NHERF1, OPHN1, RHOA, SH3BP1, SYNE4

Set: GOBP_ESTABLISHMENT_OF_EPITHELIAL_CELL_APICAL_BASAL_POLARITY
establishment of epithelial cell apical/basal polarity
Exact source: GO:0045198
